Organism: Mus musculus
Source: MSigDB 2026.2.Mm, GO cellular component

Members (10):
Cdc42, Cog6, Cog3, Cog2, Cog4, Cog5, Cog8, Cog1, Cog7, Tmem115

Set: GOCC_COG_COMPLEX
COG complex
Exact source: GO:0017119
